# ethacrynic acid

Organism: Homo sapiens
Source: DrugCentral

Targets (5):
- GSTO1 (glutathione S-transferase omega 1): pIC50 4.6; unclassified
- GSTA1 (glutathione S-transferase alpha 1): pIC50 5.3; enzyme
- GSTP1 (glutathione S-transferase pi 1): pIC50 5.47; enzyme
- GALE (UDP-galactose-4-epimerase): pIC50 4.85; enzyme
- SLC12A1 (solute carrier family 12 member 1): inhibitor; mechanism of action; transporter
